Organism: Drosophila melanogaster
Source: Gene Ontology annotations
Aspect: biological process
Evidence codes: IBA biological aspect of ancestor

Genes annotated directly (1):
- Mvb12 (Multivesicular body subunit 12): involved in, IBA

GO term: viral budding
A viral process by which enveloped viruses acquire a host-derived membrane enriched in viral proteins to form their external envelope. The process starts when nucleocapsids, assembled or in the process of being built, induce formation of a membrane curvature in the host plasma or organelle membrane and wrap up in the forming bud. The process ends when the bud is eventually pinched off by membrane scission to release the enveloped particle into the lumenal or extracellular space.
Identifier: GO:0046755
Parent terms: is a viral process; part of virion assembly
